Organism: Nakaseomyces glabratus CBS 138
Source: Gene Ontology annotations
Aspect: molecular function
Evidence codes: IEA electronic annotation

Genes annotated directly (1):
- GLO1: enables, IEA

GO term: lactoylglutathione lyase activity
Catalysis of the reaction: (R)-S-lactoylglutathione = glutathione + methylglyoxal.
Identifier: GO:0004462
Parent terms: is a carbon-sulfur lyase activity
